Organism: Mus musculus
Source: miEAA, miRWalk GO mature

microRNAs (6):
- mmu-miR-181a-5p
- mmu-miR-19b-3p
- mmu-miR-301b-3p
- mmu-miR-34b-5p
- mmu-miR-362-5p
- mmu-miR-9-5p

microRNA set: GO0004030 aldehyde dehydrogenase nad p posi activity
